Organism: Mus musculus
Source: Enrichr library MGI Mammalian Phenotype Level 4 2024
Set type: genes associated with a phenotype
Resource: http://www.informatics.jax.org/

Genes (13):
Atp1a2, Ntrk2, Agtr2, Tbr1, Faah, Slc9a6, Nr2e1, Naglu, Slitrk4, Agtr1a, Manba, Zic2, Gm2a

Gene list: Abnormal Amygdala Morphology MP:0000818
